# Enzastaurin

Organism: Homo sapiens
Source: DSigDB
Evidence: PubChem bioassay activity

Targets (4):
- NR1H4 (nuclear receptor subfamily 1 group H member 4)
- ESR1 (estrogen receptor 1): Potency 5.3538 uM; Ratio Potency (uM) 6.36298 uM
- PPARG (peroxisome proliferator activated receptor gamma)
- NR3C1 (nuclear receptor subfamily 3 group C member 1): Potency 1.3448 uM
